GO term: cellular homeostasis
Species: Arabidopsis thaliana
Database: Gene Ontology annotations
Description: Any process involved in the maintenance of an internal steady state at the level of the cell.
Identifier: GO:0019725
Parent terms: is a homeostatic process
Child terms with annotated genes: cell volume homeostasis (4); cell redox homeostasis (55); intracellular chemical homeostasis (294)
Aspect: biological process
Further genes annotated only to more specific terms: 349
Evidence codes: IMP mutant phenotype; IPI physical interaction

Genes annotated directly (2):
- BAP1 (BON association protein 1): acts upstream of or within, IPI with BON1 PMID:11544183
- BON1 (Calcium-dependent phospholipid-binding Copine family protein): acts upstream of or within, IMP PMID:11544183
